# hypertensive encephalopathy

Organism: Xenopus tropicalis
Source: Alliance of Genome Resources disease annotations
Evidence codes: IEA electronic annotation

Brain dysfunction or damage resulting from sustained MALIGNANT HYPERTENSION. When BLOOD PRESSURE exceeds the limits of cerebral autoregulation, cerebral blood flow is impaired (BRAIN ISCHEMIA). Clinical manifestations include HEADACHE; NAUSEA; VOMITING; SEIZURES; altered mental status (in some cases progressing to COMA); PAPILLEDEMA; and RETINAL HEMORRHAGE.

Associated genes (2):
- bdnf (brain-derived neurotrophic factor): marker via orthology, IEA based on Bdnf (Rno)
- ppara (peroxisome proliferator activated receptor alpha): implicated via orthology, IEA based on Ppara (Rno)

Identifier: DOID:9427
Parent terms: is a intracranial hypertension
